# peptidyl-serine modification (GO:0018209)

Organism: Drosophila melanogaster
Source: FlyEnrichr library GO Biological Process 2018
Set type: genes annotated to a Gene Ontology biological process

Genes (42):
ball, awd, aPKC, aurA, CG17528, gwl, mbt, SRPK, meng, CG4945, bsd, CG7094, Pdk1, gish, Cdc7, CkIalpha, Akt, wts, MAPk-Ak2, CG32944, IKKbeta, trc, CG2577, vnc, Asator,
mei-41, Lk6, CG12147, Pkcdelta, CG5790, CG9962, nonC, dco, JIL-1, Pka-C2, Pkn, Pkc53E, inaC, dop, IKKepsilon, Lrrk, Pkc98E
